Organism: Mus musculus
Source: Rat Genome Database disease ontology annotations
Evidence codes: IAGP association of genotype and phenotype; ISO sequence orthology

Genes annotated directly (1):
- Park7: IAGP from MouseDO; ISO from OMIM; ISO from ClinVar PMID:12446870; 1 more

Disease: Parkinson's disease 7
An early-onset Parkinson's disease that has material basis in homozygous or compound heterozygous mutation in the PARK7 gene on chromosome 1p36.
Identifier: DOID:0060370
Synonyms: autosomal recessive early-onset Parkinson's disease 7; autosomal recessive early-onset Parkinson disease 7; PARK7; PARK7-RELATED DISORDERS; Parkinson disease 7
Parent terms: is a autosomal recessive disease; is a early-onset Parkinson's disease
